Organism: Rattus norvegicus
Source: miEAA, GO Annotations indirect mature

microRNAs (10):
rno-miR-34a-5p rno-miR-212-3p rno-miR-21-5p rno-miR-144-3p rno-miR-26b-5p rno-miR-351-5p rno-miR-132-3p rno-miR-21-3p rno-miR-216a-5p rno-miR-26a-5p

microRNA set: adult behavior (GO:0030534)
